# FOXQ1 (forkhead box Q1)

Organism: Homo sapiens
Source: TFLink, small-scale evidence

Targets (7):
- RSPO2 (R-spondin 2): inferred by curator [TRRUST]; PMID 29087512, 20145154
- VEGFA (vascular endothelial growth factor A): inferred by curator [TRRUST]; PMID 29087512, 20145154
- WNT3A (Wnt family member 3A): inferred by curator [TRRUST]; PMID 29087512, 20145154
- TWIST1 (twist family bHLH transcription factor 1): inferred by curator [TRRUST]; PMID 23723077, 29087512
- FZR1 (fizzy and cell division cycle 20 related 1): inferred by curator [TRRUST]; PMID 29087512, 23403865
- BCL11A (BCL11 transcription factor A): inferred by curator [TRRUST]; PMID 29087512, 20145154
- CDH1 (cadherin 1): inferred by curator [TRRUST]; PMID 29087512, 23403865
